GO term: GMP reductase activity
Species: Gallus gallus
Database: Gene Ontology annotations
Description: Catalysis of the reaction: IMP + NADP+ + NH4 = GMP + 2 H+ + NADPH.
Identifier: GO:0003920
Parent terms: is a oxidoreductase activity, acting on other nitrogenous compounds as donors, with NAD or NADP as acceptor
Aspect: molecular function
Evidence codes: IEA electronic annotation

Genes annotated directly (1):
- GMPR2 (guanosine monophosphate reductase 2): enables, IEA
